Organism: Homo sapiens
Source: Gene Ontology annotations
Aspect: biological process
Evidence codes: IEA electronic annotation

Genes annotated directly (1):
- RASAL2 (RAS protein activator like 2): involved in, IEA

Further genes annotated to more specific terms (1):
FGA

GO term: regulation of protein activation cascade
Any process that modulates the frequency, rate or extent of protein activation cascade.
Identifier: GO:2000257
Synonyms: regulation of protein activation pathway; regulation of protein activitory cascade
Parent terms: is a regulation of protein maturation
Regulates: regulates protein activation cascade
Child terms with annotated genes: negative regulation of protein activation cascade (1); regulation of blood coagulation, common pathway (1)
